Organism: Homo sapiens
Source: Human Protein Atlas

Genes (4):
ABCA4, PROM1, CNGB3, ELOVL4

Gene class: Stargardt disease
